# Abnormal Vertebral Arch Morphology MP:0004599

Organism: Mus musculus
Source: Enrichr library MGI Mammalian Phenotype Level 4 2024
Set type: genes associated with a phenotype
Resource: http://www.informatics.jax.org/

Genes (86):
- Fgf20 (fibroblast growth factor 20)
- Rps7 (ribosomal protein S7)
- Kmt2a (lysine (K)-specific methyltransferase 2A)
- Foxc2 (forkhead box C2)
- Aff3 (AF4/FMR2 family, member 3)
- Brd2 (bromodomain containing 2)
- Rarb (retinoic acid receptor, beta)
- Tbx18 (T-box18)
- Fbxo25 (F-box protein 25)
- Foxc1 (forkhead box C1)
- Rpgrip1l (Rpgrip1-like)
- Mex3b (mex3 RNA binding family member B)
- Cluh (clustered mitochondria homolog)
- Dele1 (DAP3 binding cell death enhancer 1)
- Tbx1 (T-box 1)
- Wdtc1 (WD and tetratricopeptide repeats 1)
- Kera (keratocan)
- Tacc3 (transforming, acidic coiled-coil containing protein 3)
- Fosl2 (fos-like antigen 2)
- Twsg1 (twisted gastrulation BMP signaling modulator 1)
- Selenok (selenoprotein K)
- Lrp6 (low density lipoprotein receptor-related protein 6)
- Tent4a (terminal nucleotidyltransferase 4A)
- Spry2 (sprouty RTK signaling antagonist 2)
- Chst11 (carbohydrate sulfotransferase 11)
- Dll3 (delta like canonical Notch ligand 3)
- Trabd2b (TraB domain containing 2B)
- Brinp3 (bone morphogenetic protein/retinoic acid inducible neural specific 3)
- Bmper (BMP-binding endothelial regulator)
- Slc25a30 (solute carrier family 25, member 30)
- Twist1 (twist basic helix-loop-helix transcription factor 1)
- Cer1 (cerberus 1, DAN family BMP antagonist)
- Itgb1bp1 (integrin beta 1 binding protein 1)
- Hcar1 (hydrocarboxylic acid receptor 1)
- Cul9 (cullin 9)
- Runx2 (runt related transcription factor 2)
- Gal3st1 (galactose-3-O-sulfotransferase 1)
- Btbd3 (BTB domain containing 3)
- Rpl38 (ribosomal protein L38)
- Spred1 (sprouty protein with EVH-1 domain 1, related sequence)
- Tbx15 (T-box 15)
- Agpat2 (1-acylglycerol-3-phosphate O-acyltransferase 2)
- Dcaf15 (DDB1 and CUL4 associated factor 15)
- Tshz1 (teashirt zinc finger family member 1)
- Calb1 (calbindin 1)
- Fgf9 (fibroblast growth factor 9)
- C9orf72 (C9orf72, member of C9orf72-SMCR8 complex)
- Ap4e1 (adaptor-related protein complex AP-4, epsilon 1)
- Gldc (glycine decarboxylase)
- Arid5b (AT-rich interaction domain 5B)
- ZNF234
- Cert1 (ceramide transporter 1)
- Marveld3 (MARVEL (membrane-associating) domain containing 3)
- Sh3pxd2a (SH3 and PX domains 2A)
- Amelx (amelogenin, X-linked)
- Mesp2 (mesoderm posterior 2)
- Ralb (Ras like proto-oncogene B)
- Mir129-2 (microRNA 129-2)
- Zfhx2 (zinc finger homeobox 2)
- MORC2
- Hoxb2 (homeobox B2)
- Fbn2 (fibrillin 2)
- Bmi1 (Bmi1 proto-oncogene, polycomb ring finger)
- Lrig3 (leucine-rich repeats and immunoglobulin-like domains 3)
- Duoxa2 (dual oxidase maturation factor 2)
- Sgpl1 (sphingosine phosphate lyase 1)
- Zic2 (zinc finger protein of the cerebellum 2)
- Dcbld2 (discoidin, CUB and LCCL domain containing 2)
- Xrcc5 (X-ray repair complementing 5)
- Glg1 (golgi apparatus protein 1)
- Nog (noggin)
- Stk26 (serine/threonine kinase 26)
- Hes7 (hes family bHLH transcription factor 7)
- Vangl2 (VANGL planar cell polarity 2)
- Spopl (speckle-type BTB/POZ protein-like)
- Cdx1 (caudal type homeobox 1)
- Col2a1 (collagen, type II, alpha 1)
- Nkx3-2 (NK3 homeobox 2)
- Crim1 (cysteine rich transmembrane BMP regulator 1)
- H13 (histocompatibility 13)
- Skida1 (SKI/DACH domain containing 1)
- Trim9 (tripartite motif-containing 9)
- Tram2 (translocating chain-associating membrane protein 2)
- Epcip (exosomal polycystin 1 interacting protein)
- Fkbp8 (FK506 binding protein 8)
- Gli3 (GLI-Kruppel family member GLI3)
